Cell type: Progenitor cells, Cerebella
Species: Mus musculus
Database: singleCellBase
Subtypes: Early progenitor cells; Gabaergic progenitors
Papers: A Single-Cell Transcriptional Atlas of the Developing Murine Cerebellum
Tissue: Cerebella

Markers, PMID 30220501 (2):
- Msx3 (msh homeobox 3)
- Id1 (inhibitor of DNA binding 1, HLH protein)

Markers, PMID 30220501 (2):
Lhx1, Lhx5

Markers, PMID 30220501 (1):
Hes5
